Organism: Homo sapiens
Source: miEAA, miRPathDB GO Molecular function mature

microRNAs (1):
hsa-miR-92b-3p

microRNA set: L-valine transaminase activity
